Organism: Homo sapiens
Source: miEAA, NPInter mature

microRNAs (2):
- hsa-miR-18a-3p
- hsa-miR-18b-5p

microRNA set: NONHSAG002723
